# Pericyte cell - Skin

Organism: Homo sapiens
Source: Enrichr library HuBMAP ASCTplusB augmented 2022
Set type: marker genes of a cell type
Resource: https://hubmapconsortium.github.io/ccf-asct-reporter/

Genes (102):
- ACE (angiotensin I converting enzyme)
- ACOX2 (acyl-CoA oxidase 2)
- ACVRL1 (activin A receptor like type 1)
- ADAM33 (ADAM metallopeptidase domain 33)
- ADAMTS10 (ADAM metallopeptidase with thrombospondin type 1 motif 10)
- ADAMTS12 (ADAM metallopeptidase with thrombospondin type 1 motif 12)
- ADAMTS2 (ADAM metallopeptidase with thrombospondin type 1 motif 2)
- ADAMTS5 (ADAM metallopeptidase with thrombospondin type 1 motif 5)
- ADGRA2 (adhesion G protein-coupled receptor A2)
- ADGRL4 (adhesion G protein-coupled receptor L4)
- AEBP1 (AE binding protein 1)
- ANGPTL2 (angiopoietin like 2)
- C1QTNF5 (C1q and TNF related 5)
- C1S (complement C1s)
- CACNA1C (calcium voltage-gated channel subunit alpha1 C)
- CALHM5 (calcium homeostasis modulator family member 5)
- CD248 (CD248 molecule)
- CDH11 (cadherin 11)
- CNN1 (calponin 1)
- COL15A1 (collagen type XV alpha 1 chain)
- COL1A1 (collagen type I alpha 1 chain)
- COL1A2 (collagen type I alpha 2 chain)
- COL3A1 (collagen type III alpha 1 chain)
- COL5A1 (collagen type V alpha 1 chain)
- COL6A1 (collagen type VI alpha 1 chain)
- COL6A2 (collagen type VI alpha 2 chain)
- COL6A3 (collagen type VI alpha 3 chain)
- COL8A2 (collagen type VIII alpha 2 chain)
- COLEC12 (collectin subfamily member 12)
- CPZ (carboxypeptidase Z)
- CTHRC1 (collagen triple helix repeat containing 1)
- CXCL12 (C-X-C motif chemokine ligand 12)
- DAAM2 (dishevelled associated activator of morphogenesis 2)
- DAB2 (DAB adaptor protein 2)
- DCHS1 (dachsous cadherin-related 1)
- DDR2 (discoidin domain receptor tyrosine kinase 2)
- ELN (elastin)
- EMILIN1 (elastin microfibril interfacer 1)
- F10 (coagulation factor X)
- FAT4 (FAT atypical cadherin 4)
- FBLN2 (fibulin 2)
- FBLN5 (fibulin 5)
- FBN1 (fibrillin 1)
- GALNT15 (polypeptide N-acetylgalactosaminyltransferase 15)
- GLT8D2 (glycosyltransferase 8 domain containing 2)
- HTRA3 (HtrA serine peptidase 3)
- IGFBP5 (insulin like growth factor binding protein 5)
- IRAG1 (inositol 1,4,5-triphosphate receptor associated 1)
- ISLR (immunoglobulin superfamily containing leucine rich repeat)
- ITGA11 (integrin subunit alpha 11)
- ITGBL1 (integrin subunit beta like 1)
- JCAD (junctional cadherin 5 associated)
- KCNJ8 (potassium inwardly rectifying channel subfamily J member 8)
- LAMA2 (laminin subunit alpha 2)
- LAMA4 (laminin subunit alpha 4)
- LDB2 (LIM domain binding 2)
- LMOD1 (leiomodin 1)
- LOX (lysyl oxidase)
- LOXL4 (lysyl oxidase like 4)
- LRRC15 (leucine rich repeat containing 15)
- LRRC32 (leucine rich repeat containing 32)
- LUM (lumican)
- MAP1A (microtubule associated protein 1A)
- MASP1 (MBL associated serine protease 1)
- MCAM (melanoma cell adhesion molecule)
- MFAP4 (microfibril associated protein 4)
- MMP2 (matrix metallopeptidase 2)
- MRGPRF (MAS related GPR family member F)
- MXRA8 (matrix remodeling associated 8)
- NFATC4 (nuclear factor of activated T cells 4)
- NID2 (nidogen 2)
- OLFML2B (olfactomedin like 2B)
- OLFML3 (olfactomedin like 3)
- OSR1 (odd-skipped related transcription factor 1)
- PCDH18 (protocadherin 18)
- PCOLCE (procollagen C-endopeptidase enhancer)
- PDGFRA (platelet derived growth factor receptor alpha)
- PDGFRB (platelet derived growth factor receptor beta)
- PDZRN3 (PDZ domain containing ring finger 3)
- PLPP3 (phospholipid phosphatase 3)
- PLXND1 (plexin D1)
- PODN (podocan)
- PRRX1 (paired related homeobox 1)
- PTGFR (prostaglandin F receptor)
- RCN3 (reticulocalbin 3)
- RUNX1T1 (RUNX1 partner transcriptional co-repressor 1)
- SH3RF3 (SH3 domain containing ring finger 3)
- SLC2A10 (solute carrier family 2 member 10)
- SLIT3 (slit guidance ligand 3)
- SNED1 (sushi, nidogen and EGF like domains 1)
- SSC5D (scavenger receptor cysteine rich family member with 5 domains)
- SVEP1 (sushi, von Willebrand factor type A, EGF and pentraxin domain containing 1)
- TBX15 (T-box transcription factor 15)
- TBX18 (T-box transcription factor 18)
- THY1 (Thy-1 cell surface antigen)
- TMEM119 (transmembrane protein 119)
- TNS1 (tensin 1)
- VASN (vasorin)
- VSTM4 (V-set and transmembrane domain containing 4)
- ZCCHC24 (zinc finger CCHC-type containing 24)
- ZNF469 (zinc finger protein 469)
- ZNF521 (zinc finger protein 521)
